GO term: chondroblast differentiation
Species: Mus musculus
Database: Gene Ontology annotations
Description: The process in which a mesenchymal cell, acquires specialized structural and/or functional features of a chondroblast. Differentiation includes the processes involved in commitment of a cell to a chondroblast fate. A chondroblast is a precursor cell to chondrocytes.
Identifier: GO:0060591
Parent terms: is a cell differentiation; part of cartilage development
Aspect: biological process
Evidence codes: IDA direct assay; IEA electronic annotation; IMP mutant phenotype; ISO sequence orthology

Genes annotated directly (5):
- Ccn1 (cellular communication network factor 1): acts upstream of or within, IDA (occurs in limb; results in acquisition of features of chondroblast) PMID:9441684
- Fgf2 (fibroblast growth factor 2): involved in, IEA; ISO
- Rara (retinoic acid receptor, alpha): acts upstream of or within, IMP PMID:10684250
- Fgf4 (fibroblast growth factor 4): involved in, IEA; ISO
- Gdf5 (growth differentiation factor 5): involved in, IEA; ISO
